GO term: glucose transporter complex
Species: Gallus gallus
Database: Gene Ontology annotations
Description: A protein complex facilitating glucose transport into, out of or within a cell, or between cells.
Identifier: GO:1990350
Parent terms: is a transporter complex
Aspect: cellular component
Evidence codes: IEA electronic annotation

Genes annotated directly (1):
- SLC2A1 (solute carrier family 2 member 1): part of, IEA
